Methylmalonic Aciduria and Homocystinuria, cblL Type
Homo sapiens, Rat Genome Database disease ontology annotations

An autosomal recessive metabolic disorder with onset of symptoms in infancy characterized by neurologic features, including seizures and profoundly impaired neurodevelopment. Caused by homozygous mutation in the THAP11 gene on chromosome 16q11.

Identifier: DOID:9009144
Synonyms: MAHCL
Parent terms: is a Methylmalonic Aciduria and Homocystinuria
Evidence codes: IAGP association of genotype and phenotype

Genes annotated directly (1):
- THAP11 (THAP domain containing 11): IAGP from OMIM
